Phenotype: chronological lifespan: decreased (part 3 of 4)
Species: Saccharomyces cerevisiae S288C
Database: Saccharomyces Genome Database phenotype annotations
Description: The number of days that a culture remains viable in stationary phase.
Child terms with annotated genes: chronological lifespan: decreased (menadione) (6); chronological lifespan: decreased (glutamine) (1); chronological lifespan: decreased (resveratrol) (2); chronological lifespan: decreased (curcumin) (1); chronological lifespan: decreased (4-hydroxy-TEMPO) (3); chronological lifespan: decreased (sirolimus) (2); chronological lifespan: decreased (hydrogen sulfide) (1); chronological lifespan: decreased (ginsenoside Rg1) (1)

Genes whose perturbation gives this phenotype, continued:
- HCM1: null, competitive growth PMID:24586198
- HDA2 (Hda2p): null, classical genetics, survival during aging strongly reduced; spermiidine increases survival during early aging (day 15-25 PMID:19801973; null, systematic mutation set PMID:24151994
- HOG1: null, classical genetics PMID:30676285
- SWE1: null, systematic mutation set, weaker CLS shortening in non-restricted (2%) glucose with 3 days or less difference compared to wt PMID:20421943
- ULS1: null, systematic mutation set PMID:24151994
- AXL2: null, systematic mutation set PMID:29575540
- RUD3: null, systematic mutation set PMID:29575540
- GAL83: null, competitive growth PMID:24586198
- ATP25: null, systematic mutation set PMID:24151994
- AIM14 (putative metalloreductase): overexpression, classical genetics PMID:22586098
- MSH6 (mismatch repair ATPase MSH6): null, systematic mutation set PMID:20883526
- LTP1 (tyrosine protein phosphatase LTP1): null, competitive growth PMID:24586198
- RAS1: null, competitive growth PMID:24586198
- HSP32: null, classical genetics PMID:24706893
- YDL012C: null, competitive growth PMID:24586198
- FYV6: null, systematic mutation set PMID:24151994
- GCN2: null, homozygous diploid, large-scale survey PMID:21447998; null, systematic mutation set, mutation eliminates the amino acids induced lifespan extension PMID:24244480
- HOP2: null, systematic mutation set PMID:24151994
- LIP2: null, large-scale survey, one of the top 30 short-lived strains lacking a single nuclear-encoded mitochondrial gene; CLS of 10 PMID:37086368
- MRPS12: null, systematic mutation set PMID:24151994
- ADK1: null, systematic mutation set, weaker CLS shortening in non-restricted (2%) glucose with 3 days or less difference compared to wt PMID:20421943; null, systematic mutation set PMID:24151994
- ICL1: null, systematic mutation set PMID:24151994; null, classical genetics, glucose (0.5%), caloric restriction-mediated extension of CLS is absent in the null mutant, and fails to extend life PMID:38717792
- VPS45: null, systematic mutation set PMID:24151994
- ADA2: null, systematic mutation set, strong CLS shortening in non-restricted (2%) glucose with >3 days difference compared to wt PMID:20421943; null, classical genetics PMID:33831401
- MRM1: null, homozygous diploid, large-scale survey PMID:21447998; null, systematic mutation set PMID:24151994
- FYV5 (Fyv5p): null, systematic mutation set PMID:24151994
- ERP3: null, systematic mutation set PMID:29575540
- ABF2: null, systematic mutation set PMID:24151994
- RSM18: null, systematic mutation set PMID:24151994
- YGR219W: null, homozygous diploid, large-scale survey PMID:21447998
- PPM1: null, competitive growth PMID:24586198
- MET5: null, systematic mutation set PMID:24151994
- MHR1: null, systematic mutation set PMID:24151994
- YLR269C: null, competitive growth PMID:24586198; null, systematic mutation set PMID:29575540
- TUP1 (chromatin-silencing transcriptional regulator TUP1): null, systematic mutation set PMID:24151994
- DIA2: null, systematic mutation set PMID:29575540
- SIZ1: null, systematic mutation set PMID:20883526
- VRP1: null, systematic mutation set PMID:24151994
- PFD1: null, systematic mutation set PMID:24151994
- PAU2: null, systematic mutation set PMID:24151994
- RSM27: null, systematic mutation set PMID:24151994
- LSM7 (Sm-like protein LSM7): null, systematic mutation set PMID:24151994; null, systematic mutation set PMID:29575540
- HTB2: null, systematic mutation set PMID:24151994
- CCR4 (CCR4-NOT core exoribonuclease subunit CCR4): null, systematic mutation set PMID:24151994
- IZH3: null, systematic mutation set PMID:29575540
- TRM11: null, systematic mutation set PMID:29575540
- IRC18: null, systematic mutation set PMID:29575540
- VMA7: null, systematic mutation set PMID:24151994
- SWI6: null, systematic mutation set, strong CLS shortening in non-restricted (2%) glucose with >3 days difference compared to wt PMID:20421943
- MRPL7: null, systematic mutation set PMID:24151994; null, systematic mutation set PMID:29575540
- VMS1: null, systematic mutation set PMID:24151994
- UTR1: null, systematic mutation set PMID:29575540
- ASI1 (putative ubiquitin-protein ligase ASI1): null, competitive growth PMID:24586198
- TIM8: null, classical genetics, CLS, the length of time a population of yeast cells remains viable in the stationary phase, is reduc PMID:40001574
- SNX41: null, systematic mutation set PMID:29575540
- ENT4: null, systematic mutation set PMID:29575540
- UBX4: null, competitive growth PMID:24586198
- YGL235W: null, competitive growth PMID:24586198
- SWC3: null, systematic mutation set PMID:29575540
- KRE28: null, systematic mutation set PMID:24151994
- KAP123: null, systematic mutation set PMID:24151994
- GTF1: null, systematic mutation set PMID:24151994
- CNM67: null, systematic mutation set PMID:24151994
- GID8: null, systematic mutation set, strong CLS shortening in non-restricted (2%) glucose with >3 days difference compared to wt PMID:20421943; null, systematic mutation set PMID:24151994
- APC9: null, classical genetics PMID:15514051
- CDH1: null, classical genetics, significantly shorter CLS PMID:42747995
- ADH3 (alcohol dehydrogenase ADH3): null, systematic mutation set PMID:24151994
- CRZ1: null, competitive growth PMID:24586198
- PEP3: null, systematic mutation set PMID:24151994
- MIG3: null, homozygous diploid, large-scale survey PMID:21447998
- PDR17: null, systematic mutation set PMID:24151994
- TOM7: null, competitive growth PMID:24586198
- SNN1: null, competitive growth PMID:24586198
- MSE1: null, systematic mutation set PMID:24151994
- NNR2: null, competitive growth PMID:24586198
- BRE1: null, homozygous diploid, large-scale survey PMID:21447998
- COA6: null, competitive growth PMID:24586198
- RSM24 (mitochondrial 37S ribosomal protein mS35 RSM24): null, homozygous diploid, large-scale survey PMID:21447998; null, systematic mutation set PMID:24151994
- RCN1: null, competitive growth PMID:24586198
- OSH6 (oxysterol-binding protein OSH6): null, competitive growth PMID:24586198
- HTL1: null, systematic mutation set PMID:24151994
- ATG1: null, classical genetics, synthetic minimal medium, chronological lifespan is not decreased in rich medium; mutant phenotype is also observed in the W30 PMID:19302372; null, classical genetics, standard 2% glucose minimal medium, autophagy is required for extension of life span during caloric restriction PMID:23337777; null, systematic mutation set PMID:24151994; 1 more
- IKS1: null, systematic mutation set PMID:24151994
- MNN10: null, systematic mutation set PMID:24151994
- MRP7: null, systematic mutation set PMID:24151994; null, systematic mutation set PMID:29575540
- LOS1: null, competitive growth PMID:24586198
- DSE4 (endo-1,3(4)-beta-glucanase): null, competitive growth PMID:24586198
- NTH2: null, classical genetics, calorie restriction (YP medium with 0.2% glucose) PMID:22783207
- RIB4: null, systematic mutation set PMID:24151994; null, systematic mutation set PMID:29575540
- MRPS5: null, systematic mutation set PMID:24151994
- TOS6: null, competitive growth PMID:24586198
- MZM1: null, competitive growth PMID:24586198
- PHO2 (Pho2p): null, systematic mutation set, strong CLS shortening in non-restricted (2%) glucose with >3 days difference compared to wt PMID:20421943; null, homozygous diploid, large-scale survey PMID:21447998
- ARD1 (peptide alpha-N-acetyltransferase complex A subunit ARD1): null, systematic mutation set, strong CLS shortening in non-restricted (2%) glucose with >3 days difference compared to wt PMID:20421943; null, systematic mutation set PMID:24151994
- STL1: null, competitive growth PMID:24586198
- MRH4 (ATP-dependent RNA helicase): null, systematic mutation set PMID:24151994
- SAC1 (phosphatidylinositol-3-phosphatase SAC1): null, systematic mutation set PMID:29575540
- SET2: null, homozygous diploid, large-scale survey PMID:21447998; null, systematic mutation set PMID:29575540; null, classical genetics, SDC with 0.5% glucose, CLS is shortened further relative to wt during caloric restriction PMID:37796660; 2 more
- MPT5: null, classical genetics PMID:17172436; null, classical genetics PMID:23282100
- CAF20: null, competitive growth PMID:24586198
- FTR1: null, systematic mutation set, strong CLS shortening in non-restricted (2%) glucose with >3 days difference compared to wt; fully e PMID:20421943
- RRP8: null, systematic mutation set PMID:29575540
- ATP15: null, systematic mutation set PMID:24151994
- AIM39: null, competitive growth PMID:24586198
- LPX1: null, systematic mutation set PMID:24151994
- YHR095W: null, competitive growth PMID:24586198
- ECM38: null, systematic mutation set PMID:29575540
- MRPS8: null, systematic mutation set PMID:24151994
- PET130: null, systematic mutation set PMID:24151994; null, competitive growth PMID:24586198
- PNP1: null, competitive growth PMID:24586198
- SIP3: null, systematic mutation set, weaker CLS shortening in non-restricted (2%) glucose with 3 days or less difference compared to wt PMID:20421943
- MTG2 (putative GTPase MTG2): null, systematic mutation set PMID:24151994
- SSD1: reduction of function, classical genetics, purified prototrophic quiescent cells, survival time in stationary phase is decreased compared to ssd1-V PMID:19570907
- YIM2: null, homozygous diploid, large-scale survey PMID:21447998
- MXR2 (peptide-methionine (R)-S-oxide reductase): null, systematic mutation set PMID:24151994; null, competitive growth PMID:24586198
- PEP12: null, systematic mutation set PMID:24151994
- SLZ1 (Slz1p): null, competitive growth PMID:24586198
- RDR1: null, competitive growth PMID:24586198
- YDJ1: null, systematic mutation set PMID:24151994
- COA1: null, systematic mutation set PMID:24151994
- MRPL33: null, systematic mutation set PMID:24151994
- PPG1: null, systematic mutation set PMID:24151994
- YGR127W: null, competitive growth PMID:24586198
- FAR7: null, systematic mutation set, strong CLS shortening in non-restricted (2%) glucose with >3 days difference compared to wt PMID:20421943; null, systematic mutation set PMID:29575540
- RVS161: null, systematic mutation set PMID:24151994
- MSM1: null, systematic mutation set PMID:24151994
- YKU70: null, systematic mutation set PMID:24151994
- TRR1: null, classical genetics PMID:23390587; null, classical genetics PMID:30405153
- YCK1: null, competitive growth PMID:24586198
- HOS2: null, systematic mutation set PMID:24151994
- SNT1: null, systematic mutation set PMID:24151994
- TCD1: null, systematic mutation set PMID:29575540
- CYT2: null, homozygous diploid, large-scale survey PMID:21447998
- VPR1: null, systematic mutation set PMID:29575540
- LRP1: null, systematic mutation set PMID:29575540
- UME1: null, competitive growth PMID:24586198
- MRPL51: null, systematic mutation set PMID:24151994
- CYS3: null, systematic mutation set PMID:24151994; null, classical genetics, rapid decline in survival rate to <30% after 12 days in contrast to wt where the survival rate is >5 PMID:38790694
- JIP4: null, competitive growth PMID:24586198
- LSM1: null, systematic mutation set PMID:24151994
- GLY1: null, systematic mutation set PMID:24151994
- HNT3: null, systematic mutation set PMID:24151994
- DCS1: null, systematic mutation set PMID:24151994; null, competitive growth PMID:24586198; null, systematic mutation set PMID:29575540
- LYS4: null, homozygous diploid, large-scale survey PMID:21447998
- YOR309C: null, systematic mutation set PMID:29575540
- HFI1: null, classical genetics PMID:33831401
- VPH2: null, systematic mutation set PMID:24151994
- LSM4: reduction of function, classical genetics, SD glucose (2%), very short CLS with an early loss of viability PMID:37762007; reduction of function, classical genetics, nitrogen starvation, drop in viability after 1 day in nitrogen starvation media and complete loss of viability at 4 days, PMID:37762007; reduction of function, classical genetics, SD glucose (2%), short CLS with an early loss of viability in cells grown in SD-glucose; viability remains high if in PMID:41516335
- YPL068C: null, systematic mutation set PMID:29575540
- UBI4: null, systematic mutation set PMID:24151994; null, classical genetics, reduction in survival upon aging relative to wt PMID:40992376; reduction of function, classical genetics, reduction in survival upon aging compared to ubi4-1Ub that contains just CxUb (repeat 5) and compara PMID:40992376
- THI74: null, competitive growth PMID:24586198
- CHZ1: null, systematic mutation set PMID:29575540
- YNL092W: null, systematic mutation set PMID:29575540
- MTF1: null, systematic mutation set PMID:24151994
- NDI1: null, competitive growth PMID:24586198
- MMM1: null, systematic mutation set PMID:24151994
- NEM1: null, systematic mutation set PMID:24151994; null, competitive growth PMID:24586198
- RIP1: null, homozygous diploid, large-scale survey PMID:21447998; null, systematic mutation set PMID:24151994; null, large-scale survey, one of the top 30 short-lived strains lacking a single nuclear-encoded mitochondrial gene; CLS of 10 PMID:37086368
- QDR2: null, systematic mutation set PMID:24151994
- YPR096C: null, systematic mutation set PMID:24151994; null, competitive growth PMID:24586198
- RRN10: null, systematic mutation set PMID:24151994
- BCS1: null, homozygous diploid, large-scale survey PMID:21447998
- TPD3: null, systematic mutation set PMID:24151994
- DCV1: null, systematic mutation set PMID:24151994
- PYC1: null, competitive growth PMID:24586198
- DIG1: null, systematic mutation set PMID:29575540
- ATP5: null, homozygous diploid, large-scale survey PMID:21447998; null, systematic mutation set PMID:24151994
- COQ11: null, large-scale survey, one of the top 30 short-lived strains lacking a single nuclear-encoded mitochondrial gene; CLS of 18 PMID:37086368
- GID7 (glucose-induced degradation complex subunit GID7): null, systematic mutation set PMID:24151994
- CKB2: null, systematic mutation set PMID:29575540
- URM1: null, systematic mutation set PMID:24151994
- TIF3: null, systematic mutation set PMID:20883526
- YKR047W: null, competitive growth PMID:24586198
- TRM1: null, competitive growth PMID:24586198
- OPI3: null, systematic mutation set PMID:24151994
- IMP21: null, systematic mutation set PMID:24151994
- SAF1 (SCF ubiquitin ligase complex subunit SAF1): null, competitive growth PMID:24586198
- MDM30: null, systematic mutation set PMID:24151994
- MRPL17: null, systematic mutation set PMID:24151994
- GET2 (GET complex subunit GET2): null, systematic mutation set PMID:24151994
- FZO1 (mitofusin): null, homozygous diploid, large-scale survey PMID:21447998
- YBL062W: null, competitive growth PMID:24586198
- SLM5: null, systematic mutation set PMID:24151994
- NRP1: null, systematic mutation set PMID:24151994
- TRM10: null, systematic mutation set PMID:24151994
- PEX10: null, homozygous diploid, large-scale survey PMID:21447998
- MSL1: null, systematic mutation set PMID:24151994
- MRPL23: null, systematic mutation set PMID:24151994
- PUF3: null, competitive growth PMID:24586198
- SPA2: null, competitive growth PMID:24586198
- RBK1: null, systematic mutation set PMID:24151994
- PRS3: null, systematic mutation set PMID:24151994
- PTC5: null, systematic mutation set PMID:20883526
- YDR433W: null, homozygous diploid, large-scale survey PMID:21447998
- SDH2 (succinate dehydrogenase iron-sulfur protein subunit SDH2): null, systematic mutation set PMID:24151994; null, competitive growth PMID:24586198; null, classical genetics, glucose (2%), significant reduction in the CLS of the null mutant relative to wt under non-restricted conditions PMID:38717792
- MSH1: null, systematic mutation set PMID:24151994
- SLI1: null, competitive growth PMID:24586198
- CHL1: null, systematic mutation set PMID:20883526
- SNF1: null, systematic mutation set, strong CLS shortening in non-restricted (2%) glucose with >3 days difference compared to wt PMID:20421943; null, classical genetics PMID:21076178; null, systematic mutation set PMID:24151994
- RNR4: null, systematic mutation set PMID:24151994
- YJL169W: null, systematic mutation set PMID:29575540
- MDJ1: null, systematic mutation set PMID:24151994
- CCM1: null, systematic mutation set PMID:24151994
- YGR259C: null, competitive growth PMID:24586198
- OSH2: null, systematic mutation set PMID:24151994
- ATG2: null, systematic mutation set, strong CLS shortening in non-restricted (2%) glucose with >3 days difference compared to wt PMID:20421943; null, classical genetics, standard 2% glucose minimal medium, autophagy is required for extension of life span during caloric restriction PMID:23337777; null, systematic mutation set PMID:24151994
- VPS73: null, systematic mutation set PMID:24151994
- GET3: null, systematic mutation set PMID:24151994
- RME1: null, competitive growth PMID:24586198
- GPP1: null, homozygous diploid, large-scale survey PMID:21447998; null, systematic mutation set PMID:24151994
- AIM10: null, systematic mutation set PMID:24151994
- PGC1: null, systematic mutation set PMID:24151994
- MEF1: null, homozygous diploid, large-scale survey PMID:21447998; null, systematic mutation set PMID:24151994; null, large-scale survey, one of the top 30 short-lived strains lacking a single nuclear-encoded mitochondrial gene; CLS of 12 PMID:37086368
- GAC1: null, competitive growth PMID:24586198; null, systematic mutation set PMID:29575540
- LAS21: null, systematic mutation set PMID:24151994
- ARX1: null, systematic mutation set PMID:29575540
- IAH1: null, systematic mutation set PMID:24151994
- RSF2: null, systematic mutation set, strong CLS shortening in non-restricted (2%) glucose with >3 days difference compared to wt PMID:20421943; null, competitive growth PMID:24586198
- TOK1: null, competitive growth PMID:24586198
- NCR1: null, systematic mutation set PMID:20883526; null, classical genetics, viability 55% and 13%, respectively, after 2 and 4 days, compared with greater than 93% for wild-typ PMID:24286211; null, classical genetics PMID:28988886; 1 more
- SRB2: null, systematic mutation set PMID:24151994
- YML089C: null, systematic mutation set PMID:29575540
- AFI1: null, competitive growth PMID:24586198
- RTT103: null, systematic mutation set PMID:29575540
- SYM1: null, systematic mutation set PMID:20883526
- PUT3: null, competitive growth PMID:24586198
- ILM1 (Ilm1p): null, systematic mutation set PMID:24151994
- YHL005C: null, competitive growth PMID:24586198
- MRPL10: null, homozygous diploid, large-scale survey PMID:21447998; null, systematic mutation set PMID:24151994
- RAD10: null, competitive growth PMID:24586198; null, systematic mutation set PMID:29575540
- NYV1: null, systematic mutation set PMID:29575540
- TRX1: null, systematic mutation set, weaker CLS shortening in non-restricted (2%) glucose with 3 days or less difference compared to wt PMID:20421943; null, systematic mutation set PMID:20883526
- ADH4: null, systematic mutation set PMID:24151994
- ZWF1: null, classical genetics, SC PMID:32283834
- SGA1: null, competitive growth PMID:24586198; null, systematic mutation set PMID:29575540
- VPS3: null, systematic mutation set PMID:24151994
- NAT1: null, systematic mutation set PMID:24151994
- CFF1: null, systematic mutation set PMID:29575540
- LYS9: null, systematic mutation set PMID:20883526
- HSP31: null, classical genetics PMID:24706893
- GLO3: null, systematic mutation set PMID:24151994
- LDB16: null, systematic mutation set PMID:24151994
- CTK3: null, systematic mutation set PMID:24151994
- MAD1: null, systematic mutation set PMID:29575540
- MST1: null, systematic mutation set PMID:24151994
- INH1: null, systematic mutation set PMID:24151994
- MOT2: null, systematic mutation set PMID:24151994
- HXT5: null, systematic mutation set, weaker CLS shortening in non-restricted (2%) glucose with 3 days or less difference compared to wt PMID:20421943
- PRP18: null, systematic mutation set PMID:24151994
- VPS28: null, systematic mutation set PMID:24151994; null, systematic mutation set PMID:29575540
- BRO1: null, systematic mutation set PMID:24151994
- IMG2: null, systematic mutation set PMID:24151994
- OST3: null, systematic mutation set PMID:24151994
- CRT10 (Crt10p): null, systematic mutation set PMID:29575540
- RTG2 (Rtg2p): null, systematic mutation set, strong CLS shortening in non-restricted (2%) glucose with >3 days difference compared to wt PMID:20421943
- CKA1: null, competitive growth PMID:24586198
- ATG11: null, systematic mutation set PMID:24151994
- CLB2: null, systematic mutation set PMID:20883526
- GRX1: null, classical genetics PMID:29790350
- PEX2: null, systematic mutation set, weaker CLS shortening in non-restricted (2%) glucose with 3 days or less difference compared to wt PMID:20421943
- PBP1: null, competitive growth PMID:24586198
- CTK2: null, systematic mutation set PMID:24151994
- TRM82: null, competitive growth PMID:24586198
- ATG16: null, systematic mutation set, strong CLS shortening in non-restricted (2%) glucose with >3 days difference compared to wt; fully e PMID:20421943; null, systematic mutation set PMID:24151994; null, systematic mutation set PMID:29575540
- PET100: null, systematic mutation set PMID:24151994; null, classical genetics, postmitotic, reduction in postmitotic cellular lifespan; survival <10% on day 5 and 6 compared to 100% for wt cel PMID:39273040
- SIR3: null, systematic mutation set, strong CLS shortening in non-restricted (2%) glucose with >3 days difference compared to wt PMID:20421943
- GIP3: null, competitive growth PMID:24586198
- CYT1 (ubiquinol--cytochrome-c reductase catalytic subunit CYT1): null, homozygous diploid, large-scale survey PMID:21447998; null, systematic mutation set PMID:24151994
- RVS167: null, homozygous diploid, large-scale survey PMID:21447998
- VID22: null, systematic mutation set PMID:29575540
- CDC20: conditional, classical genetics, permissive temperature (30°C), significantly shorter CLS PMID:42747995
- TOM1: null, systematic mutation set PMID:24151994
- RPH1: null, systematic mutation set PMID:24151994; null, competitive growth PMID:24586198
- HRD1: null, systematic mutation set, strong CLS shortening in non-restricted (2%) glucose with >3 days difference compared to wt PMID:20421943
- POR1: null, systematic mutation set PMID:24151994
- PIF1: null, systematic mutation set PMID:29575540
- FBP1: null, systematic mutation set PMID:24151994
- EGT2: null, competitive growth PMID:24586198; null, classical genetics, SDC with 2% glucose, CLS is shortened relative to wt in glucose-containing media PMID:37796660
- PNC1 (nicotinamidase): null, competitive growth PMID:24586198
- VMA13: null, systematic mutation set PMID:24151994
- PUN1: null, systematic mutation set PMID:24151994; null, competitive growth PMID:24586198
- CCZ1: null, systematic mutation set PMID:24151994
- COG1: null, systematic mutation set PMID:24151994
- HMS2: null, competitive growth PMID:24586198
- SPS1: null, systematic mutation set PMID:24151994
- MEF2: null, classical genetics, mutant takes 5 days to fall below 50% viability (wild-type remained above 50% after 11 days) PMID:21414316; null, systematic mutation set PMID:24151994; null, large-scale survey, one of the top 30 short-lived strains lacking a single nuclear-encoded mitochondrial gene; CLS of 11 PMID:37086368
- ECL1: null, classical genetics PMID:19966476
- AGP2: null, systematic mutation set PMID:24151994
- MRS3: null, homozygous diploid, large-scale survey PMID:21447998
- NEL1: null, systematic mutation set PMID:29575540
- MRPL9: null, systematic mutation set PMID:24151994
- AGC1: null, classical genetics, stationary phase PMID:31936501
- MSR1: null, systematic mutation set PMID:24151994
- SNF5: null, systematic mutation set PMID:24151994
- YFH1: null, classical genetics PMID:36755518
- GUP1: null, classical genetics, reduced survival rate, reaching 50% at day 7, and by day 11 most cells are dead, compared to wt wher PMID:22617017
- KSP1: null, competitive growth PMID:24586198
- ATG14: null, systematic mutation set, weaker CLS shortening in non-restricted (2%) glucose with 3 days or less difference compared to wt;  PMID:20421943; null, systematic mutation set PMID:24151994; null, systematic mutation set PMID:29575540
